Transcription factor: MYOG (myogenin)
Species: Homo sapiens
Database: ChEA3 tissue library, other lower GI
Content: genes co-expressed with the factor in samples of this tissue

Co-expressed genes (300):
RP11-157D18.2, RBMX2P5, AC104306.1, RP13-824C8.2, TRBV23-1, AC012493.1, RP11-791G16.4, FANCD2P2, CTC-559E9.12, OR7E148P, RP11-320P11.1, RP11-697E2.7, HMGN2P11, AMD1P1, FTH1P23, AC087650.1, RP11-831F12.3, DDX55P1, RPL29P14, CLECL1, RP11-89K10.2, RPL19P18, RP3-407E4.4, AL356289.1, RPL4P2,
RP11-436H11.1, SHROOM4, CCDC178, RPSAP76, TEX11, ZMYND12, AKR1C4, CHRNA9, POM121L8P, RP11-18M17.1, RP11-397E7.4, RP11-1084A12.1, ANKRD20A9P, RAG2, RNF103-CHMP3, FOXN4, CTC-260E6.2, CAP2P1, TEKT3, VWA5B2, RP11-257K9.8, AC007969.5, RP11-680G24.4, PNLDC1, KRT18P18,
AC026248.1, IL12B, RPL10P5, CNTNAP5, DUXA, KLF4P1, RPS4XP4, RP11-561O4.1, CTD-2054N24.1, IGLL1, TMEM31, SLC24A5, RPL29P2, C9orf43, AC005682.6, UBE2V1P2, GAPDHP23, WBP11P1, PMCH, KRT8P45, LRCOL1, RP11-369G6.2, RP4-730K3.3, RPS3AP34, SP9,
TNNC2, TEX26, PTGIR, ABC13-47656900H15.1, FFAR1, RP5-1056L3.3, C6orf52, GUCY2F, RP11-209M4.1, RPSAP9, KRT18P59, ELFN2, NANOS3, BDH2P1, MYH3, ZNF663P, C10orf67, C2CD4D, RP1, KLHL41, AC007041.2, NME9, MYL1, VGLL2, RP11-259P15.1,
RP11-216N14.7, RP11-175P13.3, MYH8, ARHGAP36, CTB-95D12.1, CUZD1, RP11-492M23.2, MAGEB10, ACTN2, POGLUT2P1, MT3, RP11-200A13.2, CHRND, SNX31, MYMK, PRR32, MYF5, TNNT3, SLN, RP1-99E18.2, PAX7, LDLRAD1, RP3-378P9.2, CACNG1, SYT5,
PRORSD1P, LDHC, CFAP74, MUC20P1, METTL23, CAV3, OMG, KLHL32, ACTA1, FBXO40, RP11-295P9.2, KIF19, SLC30A3, KNDC1, MYH7B, RPL5P25, CACNG6, CTD-2021A8.3, SLC16A6P1, GOLGA8Q, RBM22P2, PLA2G4E, DUSP29, MYL11, AC074367.1,
CFAP61, CFAP263, CR392000.1, DBX1, OR7E29P, RP11-694O4.1, MYL4, RP11-146N23.1, UBE2SP1, RP13-258O15.1, TRDN, IKBKGP1, ENO4, TNNI2, AC069154.4, SUSD4, RPS23P8, CFAP46, LRRC30, SPATA12, TUBG1P, IL23A, RHOXF2B, AC073900.4, SRL,
RHBG, RP11-467J12.4, AP000295.9, FBXL14, ZNF215, AADACL4, HSP90AB7P, RP11-411B6.6, RP11-123M21.2, YJEFN3, ACTC1, LRP2BP, NEB, LGSN, RPL3P9, NME5, TTLL10, RYR1, ZNF738, RP11-737O24.3, PCDHB11, RSPH4A, MYBPC1, UMODL1, MTCYBP18,
LRMDA, FAM120B, AC004967.7, RWDD4P2, SHISA8, XXCOS-LUCA11.5, CRLF2, DCC, AC004953.1, ENDOG, SH2D6, RPL13P2, HEPHL1, DNAH3, MYBPH, ECEL1P2, TTC29, CTD-2587H24.4, NRTN, MAPK15, MYF6, HES7, RIBC1, RPS15AP5, SFT2D3,
CKM, PHACTR1, CFAP96, TACR1, TNNI1, TULP2, SPAG17, LRRC10B, MUC12, PHF7, CD164L2, DADB-110M10.7, XXBAC-BPG32J3.19, TMCC2, TMEM67, CLXN, DUSP13B, NEIL3, CRIPAK, ADGB, MATK, TCEANC, GINS3, AQP12B, GABRD,
RPSAP48, CASP14, IL40, ROPN1L, MFSD6L, LRRC37A7P, TARM1, DPYSL5, WNT9B, BCL2L13, SLC26A1, CFAP119, MLKL, RNFT2, CCN6, OSCP1, YBX1P6, SNTN, CA3, BTNL9, ABHD17AP1, STOX1, NCR1, CTD-2179L22.1, MYOM1,
UNC45B, EFCAB10, RPL5P24, TUBA4B, DERL3, APOBEC4, SYCE2, ANGPT4, GNAS, CTD-2528L19.3, WDR62, RP11-374M1.10, POP1, CTD-2026G22.1, CEP76, RP11-340E6.1, KCNRG, SINHCAFP2, MRLN, OR5M3, RPL13AP20, TPM3P9, SUMO2P6, DHRS13, AL590763.16
